TSC22D2 (Homo sapiens): relations recorded in curated interaction databases

TSC22D2 interacts with ADAM19 (BioGRID) [PMID 33961781]; ANAPC10 (BioGRID) [PMID 27337956]; ANKRD36 (BioGRID) [PMID 27337956]; ARID2 (BioGRID) [PMID 27337956]; ATP1B1 (BioGRID) [PMID 27337956]; C1QL3 (BioGRID) [PMID 33961781]; CCDC141 (BioGRID) [PMID 27337956]; CCDC144A (BioGRID) [PMID 27337956]; CLIP1 (BioGRID) [PMID 27337956]; DNAAF11 (BioGRID) [PMID 27337956]; DNM3 (BioGRID) [PMID 33961781]; ELOB (BioGRID) [PMID 31253590]; ENOPH1 (BioGRID) [PMID 27337956]; EPCAM (BioGRID) [PMID 27337956]; F8 (BioGRID) [PMID 27337956]; FAM117B (IntAct/BioGRID) [PMID 28514442, 33961781]; FLNB (BioGRID) [PMID 27337956]; GPBP1 (BioGRID) [PMID 27337956]; HNF1A (BIND) [PMID 14988562]; ITGA2 (BioGRID) [PMID 27337956]; KEAP1 (BioGRID) [PMID 23382044]; KIAA0586 (BioGRID) [PMID 27337956]; LOXHD1 (BioGRID) [PMID 27337956]; LPL (BioGRID) [PMID 27337956]; MED13 (BioGRID) [PMID 27337956].
TSC22D2 interacts with MGARP (BioGRID) [PMID 33961781]; MPDZ (BioGRID) [PMID 27337956]; MSH3 (BioGRID) [PMID 27337956]; MTIF2 (BioGRID) [PMID 27337956]; NGRN (BioGRID) [PMID 27337956]; NRBP1 (IntAct/BioGRID) [PMID 27337956, 32160551, 32707033, 33961781, 35271311]; NRBP2 (IntAct/BioGRID) [PMID 32707033]; NRG2 (BioGRID) [PMID 33961781]; OSBPL1A (BioGRID) [PMID 27337956]; PRMT3 (BioGRID) [PMID 27337956]; PSMA7 (BioGRID) [PMID 27337956]; PSMA8 (BioGRID) [PMID 27337956]; RBL1 (BioGRID) [PMID 27337956]; REV1 (BioGRID) [PMID 27337956]; RNF2 (BioGRID) [PMID 27337956]; SAP18 (BioGRID) [PMID 27337956]; SCEL (BioGRID) [PMID 27337956]; SEC31A (BioGRID) [PMID 27337956]; SNX3 (BioGRID) [PMID 27337956]; SPANXN2 (BioGRID) [PMID 33961781]; SPEF2 (BioGRID) [PMID 27337956]; STK39 (BioGRID) [PMID 27337956]; TMA7 (BioGRID) [PMID 27337956]; TNIP2 (BioGRID) [PMID 27609421]; TSC22D3 (IntAct/BioGRID) [PMID 28514442, 33961781].
TSC22D2 interacts with TSC22D4 (IntAct/BioGRID) [PMID 26186194, 28514442, 33961781]; TTN (BioGRID) [PMID 27337956]; UFM1 (BioGRID) [PMID 27337956]; USP7 (IntAct/BioGRID) [PMID 35044719]; VIRMA (BioGRID) [PMID 29507755]; WDR77 (BioGRID) [PMID 27337956]; WNK3 (BioGRID) [PMID 27337956]; ZMYM2 (BioGRID) [PMID 27337956]; ZNF143 (BioGRID) [PMID 27337956]; ZNF251 (BioGRID) [PMID 27337956]; ZYX (BioGRID) [PMID 34079125].